HEC265
Homo sapiens, Harmonizome dataset CCLE Cell Line Gene CNV Profiles

cell line derived from endometrium (Cancer Cell Line Encyclopedia)

Set type: cell line
Association: gene-cell line associations by copy number variation of gene across cell lines
Measurement: copy number variation by microarray

High copy number (59):
- TCERG1L (transcription elongation regulator 1 like)
- EIPR1 (EARP complex and GARP complex interacting protein 1)
- CH25H (cholesterol 25-hydroxylase)
- SLC7A3 (solute carrier family 7 member 3)
- MYH11 (myosin heavy chain 11)
- ARHGAP24 (Rho GTPase activating protein 24)
- MIR3977 (microRNA 3977)
- SCARNA18 (small Cajal body-specific RNA 18)
- TMEM167A (transmembrane protein 167A)
- XRCC4 (X-ray repair cross complementing 4)
- HAPLN1 (hyaluronan and proteoglycan link protein 1)
- VCAN (versican)
- ACOT12 (acyl-CoA thioesterase 12)
- RPS23 (ribosomal protein S23)
- SERHL (serine hydrolase like (pseudogene))
- ZCCHC9 (zinc finger CCHC-type containing 9)
- ANKRD34B (ankyrin repeat domain 34B)
- ZFYVE16 (zinc finger FYVE-type containing 16)
- FAM151B (family with sequence similarity 151 member B)
- LOC644936 (actin beta pseudogene)
- CRSP8P (mediator complex subunit 27 pseudogene)
- SERINC5 (serine incorporator 5)
- ATP6AP1L (ATPase H+ transporting accessory protein 1 like (pseudogene))
- EDIL3 (EGF like and discoidin domains 3)
- ATG10 (autophagy related 10)
- NAT8B (N-acetyltransferase 8B (putative, gene/pseudogene))
- RASGRF2 (Ras protein specific guanine nucleotide releasing factor 2)
- DHFR (dihydrofolate reductase)
- MTRNR2L2 (MT-RNR2 like 2 (pseudogene))
- RRP7A (ribosomal RNA processing 7 homolog A)
- FAM153A (family with sequence similarity 153 member A)
- MSH3 (mutS homolog 3)
- SSBP2 (single stranded DNA binding protein 2)
- CLNK (cytokine dependent hematopoietic cell linker)
- SPZ1 (spermatogenic leucine zipper 1)
- LINC00298 (long intergenic non-protein coding RNA 298)
- CCZ1B (CCZ1B vacuolar protein trafficking and biogenesis associated)
- ALMS1P1 (ALMS1 pseudogene 1)
- ABCC6 (ATP binding cassette subfamily C member 6)
- CKMT2 (creatine kinase, mitochondrial 2)
- CKMT2-AS1 (CKMT2 antisense RNA 1)
- MIR4673 (microRNA 4673)
- CYTH1 (cytohesin 1)
- LSM10 (LSM10, U7 small nuclear RNA associated)
- LOC100129345
- TNXB (tenascin XB)
- PKD1P1 (polycystin 1, transient receptor potential channel interacting pseudogene 1)
- PRR5 (proline rich 5)
- LOC100133091
- TBC1D23 (TBC1 domain family member 23)
- RIN3 (Ras and Rab interactor 3)
- DDT (D-dopachrome tautomerase)
- DDTL (D-dopachrome tautomerase like)
- GSTT2B (glutathione S-transferase theta 2B)
- PTPRT (protein tyrosine phosphatase receptor type T)
- EPHA1-AS1 (EPHA1 antisense RNA 1)
- PRR5-ARHGAP8 (PRR5-ARHGAP8 readthrough)
- NOMO3 (NODAL modulator 3)
- WWP2 (WW domain containing E3 ubiquitin protein ligase 2)

Low copy number (71):
TFRC, SECISBP2L, SPTLC1, MDM2, OSBPL2, CASC2, RABGAP1, MDS2, DNAH10, SVIP, TP63, ZRANB3, LOC654342, MYO1D, PDE6C, GLI3, POLK, SMIM3, AGTPBP1, EXT1, DST, MIR3680-1, MIR3680-2, HMGCR, CDH17,
ZNF733P, LOC100287704, MYH8, VPS13D, DCDC1, ISL2, AKT3, CCZ1, LOC283683, LAMA2, CRADD, CERT1, AFF2, KRT71, MIPEPP3, PLXNA4, TSPY1, TTTY20, TSPY8, TTTY5, RBMY2FP, XKR3, AK5, FAM197Y2, FAM197Y5,
NELL1, FAM66E, CENPP, ATXN7L1, LAMC2, LTBP1, MPP4, ALS2, WDR36, BCL11B, TAF4, TTTY22, CTNNA2, TSPY3, TSPY4, KLHL6, ARHGAP19-SLIT1, KCNN2, LINC01098, MIR1233-1, MIR1233-2
